Disease: specific language impairment
Species: Homo sapiens
Database: Rat Genome Database disease ontology annotations
Description: A language disorder characterized by difficulty in language acquisition despite otherwise normal development and in the absence of any obvious explanatory factors.
Identifier: DOID:0060244
Synonyms: specific language disorder; specific language disorders
Parent terms: is a Language Development Disorders
Child terms with annotated genes: Specific Language Impairment 5 (1)
Evidence codes: IAGP association of genotype and phenotype

Genes annotated directly (1):
- CNTNAP2 (contactin associated protein 2): susceptibility, IAGP PMID:18987363

Further genes annotated to more specific terms (1):
TM4SF20
